Organism: Homo sapiens
Source: Harmonizome dataset DISEASES Text-mining Gene-Disease Association Evidence Scores
Set type: disease
Association: gene-disease associations from automated text-mining of biomedical literature
Measurement: association by text-mining

Genes (16):
LBP, CLEC3A, CLEC2B, CLEC10A, UBE2K, CRP, ERBB3, NOD2, MYD88, GUSB, IL5, HSPD1, GLB1, TLR2, IL6, CD68

Gene list: mesenteric lymphadenitis
